SLC45A3
Homo sapiens, miEAA, miRTarBase mature

microRNAs (5):
- hsa-miR-126-3p
- hsa-miR-126-5p
- hsa-miR-138-5p
- hsa-miR-218-5p
- hsa-miR-32-5p
